microRNA set: dendritic tree
Species: Homo sapiens
Database: miEAA, miRPathDB GO Cellular component mature

microRNAs (13):
hsa-miR-6825-5p, hsa-miR-29a-3p, hsa-miR-3937, hsa-miR-487a-3p, hsa-miR-939-5p, hsa-miR-1343-5p, hsa-miR-451a, hsa-miR-9-5p, hsa-miR-582-5p, hsa-miR-4706, hsa-miR-487b-3p, hsa-miR-744-5p, hsa-miR-222-3p
